GO Biological Process Annotations 2025
Organism: Homo sapiens
Source: Harmonizome
curated annotations of genes with biological processes

regulation of metanephric DCT cell differentiation: PAX2, PAX8
  Any process that modulates the frequency, rate or extent of metanephric DCT cell differentiation. (Gene Ontology, GO_2000592)
response to high light intensity: SLC24A4
  Any process that results in a change in state or activity of a cell or an organism (in terms of movement, secretion, enzyme production, gene expression, etc.) as a result of a high light intensity stimulus. (Gene Ontology, GO_0009644)
metanephric mesenchymal cell differentiation: OSR1, PAX2, STAT1, TCF21, WNT4
  The process in which relatively unspecialized cells acquire specialized structural and/or functional features that characterize the mesenchymal cells of the metanephros as it progresses from its formation to the mature state. (Gene Ontology, GO_0072162)
regulation of glial cell migration: ATP1B2, CRKL, CX3CR1, GPR183, P2RY12
positive regulation of membrane hyperpolarization: AGXT
negative regulation of testosterone biosynthetic process: DKKL1, WNT4
  Any process that stops, prevents, or reduces the frequency, rate or extent of testosterone biosynthetic process. (Gene Ontology, GO_2000225)
error-free translesion synthesis: POLD1, POLDIP2, POLH, RCHY1, REV1
negative regulation of collagen binding: GTPBP4
  Any process that stops, prevents, or reduces the frequency, rate or extent of collagen binding. (Gene Ontology, GO_0033342)
unsaturated monocarboxylic acid metabolic process: ACOT4
  The chemical reactions and pathways involving unsaturated monocarboxylic acids, any organic acid containing one carboxyl (COOH) group or anion (COO-) and one or more unsaturated C-C bonds. (Gene Ontology, GO_0032789)
regulation of TRAIL production: HLA-E, PARK7, TNFRSF8
  Any process that modulates the frequency, rate, or extent of TRAIL production. (Gene Ontology, GO_0032679)
pyruvate biosynthetic process: HOGA1, SBDS, SRR
  The chemical reactions and pathways resulting in the formation of pyruvate, 2-oxopropanoate. (Gene Ontology, GO_0042866)
sensory perception of temperature stimulus: KCNK4, TRPV1
  The series of events required for an organism to receive a sensory temperature stimulus, convert it to a molecular signal, and recognize and characterize the signal. This is a neurological process. (Gene Ontology, GO_0050951)
cellular response to salt stress: AKR1B1, CAPN3, MINDY4, SLC12A6, ZFP36L1
  Any process that results in a change in state or activity of a cell (in terms of movement, secretion, enzyme production, gene expression, etc.) as a result of a stimulus indicating an increase or decrease in the concentration of salt (particularly but not exclusively sodium and chloride ions) in the environment. (Gene Ontology, GO_0071472)
neuron-glial cell signaling: ADRA1A, ADRA1B, ADRA1D, GABBR1, GABBR2
mitotic DNA replication maintenance of fidelity: BRCA2
detection of tumor cell: CRTAM, THRB, TRA
  The series of events in which a stimulus from a tumor cell is received and converted into a molecular signal. (Gene Ontology, GO_0002355)
regulation of intestinal epithelial structure maintenance: NEUROD1, SLC22A5
  Any process that modulates the rate, frequency, or extent of intestinal epithelial structure maintenance, a tissue homeostatic process required for the maintenance of the structure of the intestinal epithelium. (Gene Ontology, GO_0060730)
UDP-galactose transmembrane transport: SLC35A2, SLC35B1
  The directed movement of UDP-galactose across a membrane into, out of or within a cell, or between cells, by means of some agent such as a transporter or pore. (Gene Ontology, GO_0072334)
UDP catabolic process: ENTPD4, ENTPD5, ENTPD7
  The chemical reactions and pathways resulting in the breakdown of UDP, uridine (5'-)diphosphate. (Gene Ontology, GO_0006256)
central nervous system myelin formation: ABCA2, TENM4
  The process in which the wraps of cell membrane that constitute myelin are laid down around an axon by an oligodendrocyte in the central nervous system. (Gene Ontology, GO_0032289)
protein localization to peroxisome: PEX16, PEX19
  A process in which a protein is transported to, or maintained at, a location in a peroxisome. (Gene Ontology, GO_0072662)
negative regulation of negative chemotaxis: ROBO1, ROBO2
  Any process that stops, prevents, or reduces the frequency, rate or extent of the directed movement of a motile cell or organism towards a lower concentration in a concentration gradient of a specific chemical. (Gene Ontology, GO_0050925)
regulation of potassium ion import: ATP1B1, ATP1B2, ATP1B3, DLG1
  Any process that modulates the frequency, rate or extent of potassium ion import. (Gene Ontology, GO_1903286)
negative regulation of post-translational protein modification: CRTAP, P3H1
  Any process that stops, prevents or reduces the frequency, rate or extent of post-translational protein modification. (Gene Ontology, GO_1901874)
siRNA-mediated gene silencing by mRNA destabilization: AGO1, AGO2, AGO3, AGO4
cellular response to pyrimidine ribonucleotide: P2RY6
death-inducing signaling complex assembly: FADD
  A process of protein complex assembly in which the arrangement and bonding together of the set of components that form the protein complex is mediated by a death domain (DD) interaction, as part of the extrinsic apoptotic signaling pathway. (Gene Ontology, GO_0071550)
maintenance of mitochondrion location: ATP2A1
  Any process in which a mitochondrion is maintained in a specific location within a cell and prevented from moving elsewhere. (Gene Ontology, GO_0051659)
regulation of plasma membrane organization: GSN, MYH9, NOX5, RAB3A, SYTL4
  Any process that modulates the frequency, rate or extent of plasma membrane organization. (Gene Ontology, GO_1903729)
Mo-molybdopterin cofactor metabolic process: GPHN, MOCS1, MOCS2, MOCS3
  The chemical reactions and pathways involving the Mo-molybdopterin cofactor, essential for the catalytic activity of some enzymes. The cofactor consists of a mononuclear molybdenum (Mo) ion coordinated by one or two molybdopterin ligands. (Gene Ontology, GO_0019720)
